Organism: Drosophila melanogaster
Source: FlyEnrichr library KEGG 2019
Set type: genes taking part in a curated pathway

Genes (10):
- Bcat (Branched chain amino acid transaminase)
- CG32099 (uncharacterized protein)
- CG5828 (uncharacterized protein)
- CRMP (Collapsin Response Mediator Protein)
- fbl (fumble)
- Ppat-Dpck (Bifunctional Phosphopantetheine adenylyltransferase - Dephospho-CoA kinase)
- Ppcdc (Phosphopantothenoylcysteine decarboxylase)
- Ppcs (Phosphopantothenoylcysteine synthetase)
- pyd3 (pyd3)
- su(r) (suppressor of rudimentary)

Gene set: Pantothenate and CoA biosynthesis
